# Bursitis

Organism: Homo sapiens
Source: Harmonizome dataset DISEASES Text-mining Gene-Disease Association Evidence Scores 2025
Set type: disease
Association: gene-disease associations from automated text-mining of biomedical literature
Measurement: association by text-mining

Genes (86):
CRP, LAPTM4A, TNF, IL1B, TAC1, IL6, ALPL, PRTN3, MMP3, IL1A, EXT2, PTH, KNG1, CKB, CKM, CD4, PTGS2, TNXB, CKMT2, CKMT1B, CTRB2, CTRB1, TGFB1, ACAN, CXCL8,
EXT1, SLC40A1, IL17A, MMP13, COL5A1, MMP1, ALB, IFNG, PTGS1, B2M, AGBL2, INS, IL10, TNFSF11, CD8A, PHOSPHO1, SEMA3D, BMP2, ACE, COL2A1, HP, POMC, COL3A1, GPT, COMP,
PRG4, ANKH, ATP12A, ATP4A, BGN, CCL2, NOD2, LIPN, IL2, HLA-DRB1, IGF1, IL1RN, ADAMTS4, THAP2, PRR4, CD68, GDF5, EMC10, MEFV, CXCL12, APOA1, MMP9, FN1, FMOD, IL4,
AKTIP, A2M, CD83, FKBP15, PDZD4, TTR, CTLA4, PIK3C2A, FGF18, CSF2, CCL20
